Gene list: abnormality of immune serum protein physiology
Species: Homo sapiens
Database: Harmonizome dataset GWASdb SNP-Phenotype Associations
Description: An abnormality of the concentration or function of circulating immune proteins. (Human Phenotype Ontology, HP_0011111)
Link: http://jjwanglab.org/gwasdb/gwasdb2/gwasdb2/go_trait/HP:0011111
Set type: phenotype
Association: gene-phenotype associations by manual GWAS curation
Measurement: genetic association by data aggregation from genome-wide association and other genetic association studies

Genes (710):
ELOVL2, TMEM229B, SYNE2, SLC16A9, TNFRSF13B, PKD2L1, SLC22A4, PROCR, ELL2, GCKR, RPS11, SV2B, FADS1, DNAJC6, RBFOX1, FADS3, BTNL2, KCNQ5, FAM171B, HTR2A, COL19A1, CHD2, MYH7B, FEN1, BNC2,
SAMM50, SEMA3E, CRTAC1, USP15, ACADM, EPB41L4A, SORCS2, WTAP, NPY1R, PCDH9, TMEM132D, MGC27382, FGD4, SGCZ, CALCB, RALGPS1, GALNT10, RIMS2, KIF6, CDH17, TRIM44, PRR34, TACC2, PCSK5, EMC8,
FGF12, COQ6, NACC2, GPC5, ST3GAL1, FADS2, CDKAL1, ANGPTL2, CARMIL3, KCNH8, MACIR, BCO1, MYRF, THSD4, HLCS, KCNMA1, SAMD12, FARS2, SPTA1, LIPC, PPP1R14C, ASIC2, TSHZ2, RASGRP3, PKP4,
EMC1, TCP1, ANKRD30A, LRFN5, CYBRD1, ANO4, TENM4, THSD7B, PGAP4, PDZD2, SLC4A4, FRMD6, ELMO1, ABTB3, TMEM108, FZD3, ENPP4, CUL3, SCAP, TYW1B, IFI44L, FTO, ANKRD27, KAZN, RPL7,
EPB41L2, SGCB, JMJD1C, GRM4, PELI2, ZNF571, HECW1, MAGI2, UNC5C, CELF3, PARS2, PRKCE, ANKRD44, CRYAB, ALG9, CADM2, CENPP, TMCO1, GRIK1, ASTN2, WAPL, CPNE2, MAML3, SPRED2, TLE1,
SUGCT, ZFHX3, MAP3K1, PRKG1, GLIS3, MAP3K7, RSPO2, LRP2, PHLPP1, RYR2, SRD5A2, PTPRD, CPEB1, GRM7, LOC100506272, PADI3, PSMC1, ATF3, CCSER1, CNGB3, CDH1, NSMAF, CALN1, OSBPL1A, CACNA1C,
CES5A, TBC1D4, SLCO1C1, MRTO4, DEPTOR, MTMR12, PTPRJ, ABLIM3, SBF2, C8orf74, TEAD1, WHRN, WDR25, SSTR2, ATPAF1, ERBB4, CSGALNACT1, ENTPD3-AS1, ANK2, HACD1, FLT1, HMGCS2, ATP8B1, SHANK2, GUCY2EP,
SLC38A6, IL23R, ZNF33A, UBOX5, MAST4, PDSS2, RPS6KA2, ATP8A2, MME, MACROD2, PDE1C, PRKN, ADD2, CAMK2D, LRRC72, PTPRT, ADARB2, TENM2, RAD50, PLXNA4, SUSD1, MYH11, CADPS, NRCAM, CREB5,
ZNF385D, XPA, KCNMB2, LINC00426, GAS7, VGLL4, PSAT1, PLAAT3, ITGB8, CMC1, ANK3, COX10, CACNA2D1, MICU2, AGBL1, CHODL, ASNS, DGKB, PCDH15, TPP2, AKT1, MSRB3, ADAMTS12, NTF3, KLHL18,
PLCD3, MRPL18, ATP6V1E2, LINC00862, WIF1, FRMD4A, A4GALT, PODXL, TPRG1, DAPK1, PDE6C, CTNNA2, HLA-DRA, NTN4, KLF12, OR9Q1, SCFD2, GCOM1, SMAD6, DNHD1, LOXL2, SCARA5, ZNF827, AKAP6, KIF13B,
SRGAP3, ATPAF2, SLCO3A1, NUDCD1, GRHL1, NOL8, B4GALNT3, NCOA6, SDK2, SCLT1, BMPR1B, ACADL, ZNF385B, DBNL, HS3ST3A1, DNER, ENOX1, REEP5, TMEM181, HS3ST4, GNA14, MSI2, SEC24D, CLCN2, FHAD1,
TBC1D22A, BRINP2, ALK, COL27A1, GAS2, CRHR1, DPYSL2, CPLX2, OTUB2, ANGPTL5, APOLD1, CSMD1, LOC728989, PRKCB, MTFMT, PTPRM, LRRC4C, RPL14, MINDY3, R3HCC1L, FAT4, ENTPD3, XDH, CPE, CDK14,
KIRREL3, DRC3, P3H2, SLX4IP, ADAM12, SLC38A9, PCDH7, FANCE, ITPR2, STARD13, SASH1, LDB2, TBX4, ADGRL4, EP300, RANBP3L, PDLIM5, KRT23, FGF14, KCNIP4, HTRA3, ENPP5, TECTB, ARSG, AKAP12,
PPFIBP1, NELL1, CACNA2D3, KANK1, PLCB1, COLEC12, ATP6V1A, TMEM63A, FAM78B, HEPH, ATP6V0D2, PHC1, TNS3, IARS1, CNTNAP2, MTUS2, DPYD, VSNL1, TBATA, CCDC149, ODAD2, ISM2, ANKRD6, CNTNAP5, SYNJ2,
NLRP9, ADAMTS18, ULK2, OPCML, CCDC146, TG, TRIM42, UPP2, ATP7B, SMARCAL1, NYAP2, CAPN13, RGS5, EXOC6, NWD2, SNTG1, PCSK2, NRDE2, EFNA5, TBX20, ARFGEF3, IL2RA, SLC8A1, EYS, CNTNAP4,
KALRN, ERAP1, ECM2, SLC9A9, DCC, ZNF490, PTPA, GABBR2, ASAH1, ADAMTS17, NBAS, IQGAP3, RAP1A, KCNK9, HMBOX1, METTL14, LRRC66, CDH23, HYI, EFCAB14, SLC14A2, NRP2, KSR2, SPHKAP, RAB3B,
HECW2, TMTC1, SPTLC3, TRIO, FBXO10, PLXDC2, CNTN4, PHACTR2, MORC1, DSC3, C8orf34, LVRN, PREX1, SETBP1, TRPV4, ABCC8, HTR3B, CPA1, RNF175, LOC100129345, ALG8, DYNC2H1, KIAA1671, PAG1, WDR64,
OR52N2, BEND4, ZFP30, WRN, SOX13, XYLT1, TRHR, LOC285692, ABCA9, DLGAP2, HCG18, ITGBL1, AIG1, NAA50, PTCHD4, GLI3, SLC47A1, ADCY5, B4GALT6, DNAI7, EVC, PRR5, GABRR1, LARS2, CDH12,
RAB31, SH3TC2, HS3ST2, SKINT1L, CFAP95, PDE8B, TANC2, CDH13, LYN, PHGDH, VDAC2, CELSR1, RSU1, PPM1K, ZMIZ1, PLD1, FOXN3, NCK2, TREML4, PCM1, UBTD1, GRIP1, PKD1L2, LIPN, ITGB3,
RAPGEF4, GPATCH4, LRRC1, NBEAL2, ZDHHC13, ROBO2, PLEKHH2, NPSR1, ABAT, MS4A10, SYNPR, ACTA2, CTIF, SPATA31E1, NRG3, ST6GALNAC4, FOXP1, ZNF667, EFL1, LEPROTL1, MEOX2, LRRC8D, LYPD6, DPY19L1, NCAM2,
OR10G3, GSDME, NTN1, CLIP1, COG6, DAB1, GPX3, APPL2, TRIM9, RDH12, TMEM87B, JPH3, PID1, STRA8, MYO10, STK32B, BCL11B, CNBD1, LHX8, HDLBP, LNX1, XKR6, VTI1B, STXBP5L, INPP5K,
GBE1, LOC440704, RORA, ASB15, MICAL3, BSPRY, MEDAG, MCTP2, LOXL4, SYNDIG1, PTGFR, MYO3B, PLA2R1, ATL2, CYP8B1, GSG1L, ZFYVE28, SIK2, SLC8A3, SEC13, NCALD, EIF3H, UNC79, LRP1B, TBC1D14,
RASSF3, CEACAM6, NIPAL1, NAA38, DOCK2, SOX5, LCLAT1, CTNND2, NPC1, STX8, MBOAT1, CYP19A1, UBE2G1, VCL, FRAS1, NLRP12, FNBP1L, IL4R, WDR43, TRIM36, DYNC1I1, TIMP2, NT5DC1, BACH2, OTUD7A,
PRKCH, TMEM106B, GABRA5, HNF1B, CSF1, BMPR2, SCHIP1, EBF1, WDR72, EPHA6, MYO15A, METAP2, SPMIP2, DAGLA, ATAD2B, CUL1, CELA2B, ALDOB, BANF2, XKR4, DNAH9, GPATCH2, RBPJ, ADGB, IFFO1,
HPSE2, GXYLT2, MET, HELZ, FAM135B, RPS7P5, ACYP2, ZNF329, KANK4, CELF2, NRF1, EPB41, TM4SF19, ADK, FLJ45872, RELL1, SZT2, LOC100506178, NDUFC2, KCNH1, NLRP13, ACOXL, SUPT3H, DNAH11, CA10,
LINGO2, CYRIB, IGSF5, SPOCK1, HABP2, EPHB2, THSD7A, NADK2, EIPR1, KPNA4, ZBTB17, PDE4B, PRDM5, INPP1, CD1E, IGF1R, LRRIQ1, RYR3, ARHGAP22, CRBN, AMFR, FAM186A, DLG2, COL15A1, KDM4C,
BICD2, MED27, ARMC1, CSMD2, COL22A1, FIP1L1, GPAM, SSPN, ACSL3, GRB10, SPIDR, HSD17B12, NMNAT3, CD8B, TUBGCP6, CAMTA1, SLC25A21, PAPPA2, NOX4, NTM, PAQR5, COL25A1, SUMO4, SACM1L, HLA-L,
ZNF282, DNAJB8-AS1, ITGAV, ARHGAP42, LOC100506368, DPP10, COQ3, EZR, EPHA5, PSMD11, CACNB2, EFCAB5, CLEC16A, GALNT17, COL9A1, ZSWIM5, ATXN1, EGFR, EGFLAM, ANTXR2, RAD54L2, IMMP2L, SHISA6, ROR1, PMS1,
CDYL2, TBX1, YWHAZ, IPO7, SUPT20H, ALG5, SLC26A11, RNF220, CHAT, STRN
